Gene list: peptidyl-serine phosphorylation (GO:0018105)
Species: Danio rerio
Database: FishEnrichr library GO Biological Process 2018
Set type: genes annotated to a Gene Ontology biological process

Genes (51):
akt2, akt2l, akt3b, camk1a, camk1b, camk1ga, camk1gb, camkva, camkvb, camkvl, csnk1a1, csnk1e, csnk1g2a, csnk1g2b, ikbkb, ikbke, lats1, lats2, mapkapk2a, mapkapk2b, mapkapk3, mapkapk5, mast1a, mastl, mknk2a,
mknk2b, pkn2b, pnck, prkcaa, prkcba, prkcbb, prkcea, prkceb, prkcg, prkci, prkcq, prkcz, sgk1, sgk3, si:ch211-195b13, si:ch73-374l24, si:ch73-60h1, stk38a, stk38b, stk38l, tbk1, ttbk2a, ttbk2b, vrk1, vrk2,
vrk3
